Compound: Rubitecan
Species: Homo sapiens
Database: DSigDB
Evidence: PubChem bioassay activity

Targets (5):
- CYP19A1 (cytochrome P450 family 19 subfamily A member 1): Potency 0.5956 uM
- ESR1 (estrogen receptor 1): ER Potency (uM) 0.246377 uM; Potency 0.266 uM; Ratio Potency (uM) 1.29418 uM; Potency 4.7716 uM
- AR (androgen receptor): Potency 0.19 uM; Potency 0.4216 uM; AR Potency (uM) 0.438128 uM
- TDP1 (tyrosyl-DNA phosphodiesterase 1): Potency 0.0335 uM; Potency 0.2114 uM
- NR3C1 (nuclear receptor subfamily 3 group C member 1): Ratio Potency (uM) 0.738793 uM
